Organism: Homo sapiens
Source: Gene Ontology annotations
Aspect: biological process
Evidence codes: IEA electronic annotation; ISS sequence or structural similarity

Genes annotated directly (3):
- EPHA3 (EPH receptor A3): involved in, ISS
- EPHA4 (EPH receptor A4): involved in, ISS; IEA
- MEGF8 (multiple EGF like domains 8): involved in, ISS (occurs in ophthalmic vein); IEA

GO term: fasciculation of sensory neuron axon
The collection of sensory neuron axons into a bundle of rods, known as a fascicle.
Identifier: GO:0097155
Parent terms: is a axonal fasciculation
